Transcription factor: KDM5B (lysine demethylase 5B)
Species: Homo sapiens
Database: ChEA3 tissue library, cervix
Content: genes co-expressed with the factor in samples of this tissue

Co-expressed genes (300):
SUDS3, LRP6, SESN1, FBXO7, HDAC11, RIC8B, SNX25, JAK1, PHTF1, RIPK1, MOSPD1, SEC31A, ANKRD13C, NCOA3, MAP2K4, MKRN1, COPB1, ASB7, PRRG1, SHFL, DCAF6, CDK13, MTA3, TGFBR1, ABCG2,
FRS2, WDR26, STK38, ABHD17B, NT5C2, CACNB3, NBR1, SOS1, GALK2, BAMBI, EFCAB7, IARS2, IST1, TMEM135, TCAIM, CEP120, TBCEL, RPS6KC1, ITSN1, SLC71A1, RNF31, ZFP1, TRIM37, TARS3, RNF114,
TULP3, WDR44, USP47, INTS8, PPM1H, PEX5, BORCS5, ZNF862, GDPD1, YES1, AUH, ATL1, AP1G1, GAGE1, DNAJC6, ARHGAP12, GAGE2A, RP5-862P8.2, DIP2B, DENND10, INPP5K, NTN4, PAPSS2, COPB2, ITGB5,
MAN1A2, CAPRIN1, SMARCD2, ING4, PKN2, ATP11C, WDR19, TMEM86A, KCTD2, MXRA7, CYP21A1P, STARD3, MINPP1, TEX19, GRAMD1C, BBS2, PPIL2, RBL2, RAVER2, AC091492.2, ALDH9A1, RP11-384B12.3, TBX2, GNS, KLHL24,
TMEM131L, SPSB3, NLGN4X, B4GAT1, TST, FBXO28, ZBTB42, RPL31P59, CXADR, MPP7, APLP2, ANKRD27, INTS2, USP25, LZTFL1, TRAFD1, TBC1D20, RB1CC1, SSX2IP, ETV5, KCTD3, ZBTB41, TCP11L2, ABCF3, ZNF33BP1,
RRAS2, NFRKB, SYN3, HMGB3P9, FAM8A1, OLFML1, DUSP16, MSL1, SNRPGP4, FHIP2A, IL17RC, PSEN2, RP13-492C18.2, SYDE2, DEGS1, IDE, CTPS2, RAC1P9, PDK3, MBTPS1, COG3, PLOD2, AMBRA1, CAMK1G, TAF5,
UNC119, RABEP1, INTS13, ARVCF, ARNT2, NUDT16L1, ALAD, C2CD2, CREBL2, TRIP10, TFAP2C, TSNAXIP1, KANSL3, SERTAD3, STK26, CFHR4, TOP2B, DNAH12, WWC2, SIRT4, KIAA0408, RPL9P30, PANK1, SOHLH2, LAMA1,
RASSF8, CTB-118P15.3, SPAST, AXIN1, TRAPPC11, DHX40, EIF4G2, GNE, ADCY10, SOX13, URI1, UPK3B, OSBPL1A, HSPA1L, RTL5, GOLGA2, UACA, TGFBR3, AC096949.1, CYTH3, NR1D2, NUP133, SLK, PIP4K2B, USP32,
PPP2R5A, CXADRP3, NSMCE4A, CSDE1, OSBPL9, ZZZ3, ORMDL3, NARS2, MBNL2, FOXO1, KIAA0753, ZNF251, RDH14, REXO2, OXR1, SEMA4C, UBE3C, PCMTD1, FBXL7, SLC19A2, QPRT, SEMA6C, CAMK2G, FAM180A, RP4-635A23.3,
LRRC45, RP3-405J10.5, GKAP1, PANK4, ABHD17C, TTC41P, MATCAP2, AKAP10, SAMD8, C8orf48, DCAF8, FZD4, GNG12, ISCU, CNKSR1, SECISBP2L, BCL9, BPNT2, MEOX1, AC005255.3, MTMR4, BCL2L13, LPGAT1, TMEM165, NEK4,
PANK3, LRRC43, FRAT2, MAPK7, DCC, PUM1, CDH10, POTEKP, RP11-30H9.1, OSR2, GPR4, TRADD, GMIP, USP39, PARN, RPL36AP43, NRL, RECK, FYCO1, GPSM2, GLIPR1L1, ISCA1, GXYLT1, WWP2, NHLRC4,
PPM1F, TLCD4, ACADSB, C1orf50, PHETA1, RARG, TTC3, HOXC5, PPP2R3A, PAICSP6, AOX1, PAM, LDB1, ZNF521, SPATA31F2P, BOD1P1, ACADM, RP11-756P10.3, PPEF1, AC138517.6, RP11-553P9.1, RBFOX2, TOP3B, TIMP3, SUZ12
